GO term: DNA transposition
Species: Danio rerio
Database: Gene Ontology annotations
Description: A type of transposition in which a transposable element (transposon) is moved to another part of a genome, either by a cut-and-paste mechanism or a replicative mechanism.
Identifier: GO:0006313
Synonyms: Class II transposition; transposition, DNA-mediated
Parent terms: is a DNA recombination; is a transposition
Child terms with annotated genes: non-replicative DNA transposition (1)
Aspect: biological process
Evidence codes: IEA electronic annotation

Genes annotated directly: involved in, IEA (10):
tmdd1, LOC100150025, ahcy, gcdhb, cuzd1.1, hspa12b, tas2r200.1, zgc:113265, gng2, im:7147916

Further genes annotated to more specific terms (1):
- pgbd5 (piggyBac transposable element derived 5)
